Murexia longicaudata: curated Gene Ontology annotations
Source: UniProt-GOA
Evidence codes: ISS sequence or structural similarity

mitochondrial inner membrane (cellular component, GO:0005743)
- MT-CYB (Cytochrome b): located in, ISS
